syndromic congenital sodium diarrhea
Homo sapiens, GenCC gene-disease validity submissions

Identifier: MONDO:0034204

Genes (1):
- SPINT2 (serine peptidase inhibitor, Kunitz type 2): definitive (autosomal recessive, G2P) PMID:19185281 PMID:20009592; supportive (autosomal recessive, Orphanet) PMID:19185281 PMID:26358773
